EB1 HAEMATOPOIETIC AND LYMPHOID TISSUE
Homo sapiens, Enrichr library Cancer Cell Line Encyclopedia

Set type: genes highly expressed in a cancer cell line relative to other lines
Resource: https://portals.broadinstitute.org/ccle/home

Genes (286):
SEPTIN1, ABCA6, ABCB9, ABI3, ACAP1, AICDA, ALOX5, ALOX5AP, ANGPTL6, ANKRD30BL, APLF, ARL11, ASPHD2, BACH2, BANK1, BFSP2, BLK, BTLA, C11orf65, CARINH, CBLN3, CCDC141, CCDC191, CCL22, CCL25,
CCL4, CCR7, CCT6B, CD180, CD19, CD22, CD27, CD37, CD38, CD48, CD72, CD79A, CD79B, CD80, CD83, CD86, CEP85L, CLEC2D, CLECL1, CPNE5, CR2, CRIP3, CXCR5, CXorf65, CYBB,
CYP2E1, DDX4, DNAH1, DNAI3, DNAJC5B, DOK3, DRAM2, DTX1, DUSP2, EBI3, EGR2, ENTPD1, FAM181A-AS1, FCER2, FCGR2B, FCMR, FCRL2, FCRL3, FCRL5, FCRLA, FGD2, FGR, FHL5, FLT3LG, FRY-AS1,
GABRQ, GCSAM, GFOD1, GNAL, GNG7, GNG8, GNGT2, GPR18, GPR183, GRAP, H2AC15, H2BC13, H4C1, H4C2, HCG26, HLA-DOA, HLA-DOB, HLA-DQA1, HMCES, HVCN1, IFI44L, IFNA2, IFNB1, IGFLR1, IGHD,
IGHM, IGHV1-69, IGLV6-57, IL10, IL10RA, IL21R, IL40, IL4I1, IRAG2, IRF8, IZUMO2, IZUMO4, JCHAIN, KCNN3, KIF26B, LILRB1, LIMD2, LINC00158, LINC00515, LINC02909, LOC100129716, LOC100130458, LOC100130581, LOC100131733, LOC100189589,
LOC100287366, LOC100287598, LOC100289495, LOC100505572, LOC100505622, LOC100505639, LOC100505683, LOC100505746, LOC100505905, LOC100506051, LOC100506259, LOC100506342, LOC100506476, LOC100506496, LOC100506502, LOC100507006, LOC100507228, LOC100507266, LOC100507468, LOC100507575, LOC100507616, LOC100652787, LOC283663, LOC283887, LOC285286,
LOC285401, LOC285796, LOC340017, LOC374443, LOC400604, LOC400680, LOC619207, LOC644794, LOC727869, LOC730227, LTA, LTB, LY86, MAMDC4, MAP4K1, MAP4K2, MCOLN2, MED26, MIR155HG, MPEG1, MROCKI, MS4A1, MYLK-AS1, NAPSB, NEIL1,
NEK8, NFATC1, NFKB2, NFKBIE, NIBAN3, NIN, NTSR2, NUDT9P1, ODAD4, OR7D2, OR8B2, P2RX7, P2RY10, PARP11, PATL2, PCGEM1, PILRA, PKHD1L1, PLAC8L1, PLD4, PLEK, PLG, PNKD, PNOC, POPDC2,
POU2AF1, POU2F2, PPBPP2, PPM1N, PTAFR, PTPN22, PTPRCAP, PUS10, PVRIG, R3HCC1L, RAD9B, RASGEF1B, RASGRP3, RBM26-AS1, RELB, RUBCN, RUBCNL, SAMD10, SARNP, SCARNA2, SEMA4A, SERPINB9P1, SESN2, SH2B2, SIGLEC10,
SIT1, SLAMF1, SLAMF6, SLAMF7, SLC23A1, SLC2A5, SLC39A9, SLC6A16, SLC9B1, SLCO5A1, SNHG12, SNX11, SNX22, SOCS1, SOS1, SP110, SP140, SPI1, SPIB, STAG3, STAP1, STAT4, STS, TAGAP, TCL1A,
TESPA1, TFEB, TLR10, TLR7, TLR9, TMEM266, TNFRSF13B, TNFRSF13C, TNFRSF9, TNFSF8, TRAF1, TRANK1, TRAV21, TRAV39, TRDC, TRIM69, TSGA10, TSLIG1, TTC21A, TTLL11, TUBA8, TXLNB, TXNL4B, UVRAG, VNN2,
VPREB3, WARS1, WBP2NL, XK, ZBP1, ZBTB32, ZC3H8, ZCWPW1, ZFAND4, ZNF473CR, ZRSR2
